# myosin filament assembly

Organism: Danio rerio
Source: FishEnrichr library Phenotype GeneRIF
Set type: genes linked to the term through PubMed papers that mention both

Genes (11):
hsp90aa1.1 mybpc2b myo18aa qkia smyd1b smyhc1 tnnt2c tnnt3a tnnt3b tpm3 ttn.2
